Organism: Homo sapiens
Source: Enrichr library Rummagene kinases
Set type: gene sets mined from supplementary tables of open-access papers
Resource: https://rummagene.com/

Genes (236):
SKP1, BIRC8, ZAP70, CISH, KDR, VRK1, AKT1, SMAD3, IKBKB, FANCA, LYN, SMAD2, TAB1, MEF2A, CSF1R, PTPN11, NUP214, ERBB2, MINK1, SRC, TGFBR1, CHN1, PPARG, TCF7, STK36,
PKN2, CSNK1A1, MST1R, NTRK2, IGF1R, PRRT2, RAF1, PSMD4, DAPK1, MAP2K4, ATM, MAPK11, LRRC7, FZD2, TRAF6, IRAK1, INPP5J, PDPK1, CAD, RET, CDK2, LCK, TWIST1, TERT, TIAM1,
CAMK2A, MAP3K2, NTRK1, PDK2, SOCS1, MRE11, TNFRSF10B, PRKAR1A, JAK3, TRIO, BDNF, PRKCI, RALGDS, VDR, BNIP3, STAT3, TNKS, MAP3K9, MAP4K1, PTK6, CSK, MAP2K7, CDH1, INSR, DUSP6,
ATR, INPPL1, PLCE1, HCK, MAPK1, PAX2, ROCK1, IRS1, BMPR1A, DAXX, TFF1, BCR, MAP3K3, ARHGAP32, PITX2, XIAP, DRD2, PLAGL1, CDK4, SMO, SUFU, MAPK8, SMAD6, CDC25A, TNFRSF10D,
TYK2, PAK6, PDPK2P, TCF4, NCK1, CAMK2G, PDGFRA, TNK2, GDNF, CXCR4, CAMK2B, RAC1, KIT, SHC1, EP300, TNFRSF10C, FBXW7, CCNE1, PRKCG, BUB1B-PAK6, CD44, MAP2K1, APC, STRADB, FLT3,
CTNNB1, HAT1, CCND1, JAK2, ESR1, MAP2K5, FYN, GAB1, RAD50, SPTAN1, TNFRSF1A, GATA1, EGFR, CXCL12, SMARCA4, PXN, DVL2, NLK, CAMK1, PRKG1, JAK1, TGFBR2, TEC, GRM7, FER,
TGFB3, PTEN, WASF1, SFN, PTK2, MET, HIPK2, PLK1, HOXA9, BMPR2, CDK6, MAP4K3, ABL1, MEF2C, CCND2, BTK, ARHGAP1, CDX1, RB1, FANCG, STAT1, CHUK, HDAC9, TNFRSF25, GATA4,
ATF2, PTK2B, KITLG, PAX5, ROCK2, PAK1, MAPK13, AXIN1, TRAF2, MAPK7, FGR, FANCF, CEBPA, GNAS, TNFSF10, DFFA, GNAQ, GAB4, SPEN, CAMKK2, PRKD1, ITGB1, TNFRSF10A, NCOA2, MYOD1,
TNF, GAB2, MAPK9, PRKCA, PDGFRB, PPARGC1A, RPS6KA3, SH3KBP1, SYK, ITGA1, CSNK1E, ARHGEF12, ID3, FAS, PSEN2, ASAH1, CASP8, PTCH1, CD36, ROR2, AR, PSEN1, MAP4K5, SMAD4, MAP3K20,
MAP3K4, CASP3, RPS6KA4, TNFSF12, HUS1, MAP3K1, TPTEP2-CSNK1E, MAP3K13, CREB1, PRKDC, TNFSF12-TNFSF13

Gene set: PMC4540569-pone.0135491.s001.xls-Table B-ABL1 ABL1
Study: PMC4540569
